Organism: Drosophila melanogaster
Source: Gene Ontology annotations
Aspect: cellular component
Evidence codes: IDA direct assay

Genes annotated directly (1):
- w (white): located in, IDA PMID:18931318

Further genes annotated to more specific terms (4):
cd, lovit, Slc45-1, st

GO term: pigment granule
A small, subcellular membrane-bounded vesicle containing pigment and/or pigment precursor molecules. Pigment granule biogenesis is poorly understood, as pigment granules are derived from multiple sources including the endoplasmic reticulum, coated vesicles, lysosomes, and endosomes.
Identifier: GO:0048770
Parent terms: is a cytoplasmic vesicle
Child terms with annotated genes: melanosome (2); pigment granule membrane (5)
